# PD089891

Organism: Homo sapiens
Source: Probes & Drugs

Targets (4):
- DRD1 (dopamine receptor D1): biochemical pActivity 4.66
- DRD2 (dopamine receptor D2): cellular pActivity 4.88
- DRD3 (dopamine receptor D3): cellular pActivity 6.19
- DRD4 (dopamine receptor D4): cellular pActivity 6.92
